GO Biological Process Annotations 2023
Organism: Homo sapiens
Source: Harmonizome
curated annotations of genes with biological processes

## negative regulation of cholesterol metabolic process
Any process that decreases the rate, frequency, or extent of cholesterol metabolism, the chemical reactions and pathways involving cholesterol, cholest-5-en-3 beta-ol, the principal sterol of vertebrates and the precursor of many steroids, including bile acids and steroid hormones. (Gene Ontology, GO_0090206)
Genes: APOE, ERLIN1, ERLIN2, SH2D2A, SOD1

## epinephrine metabolic process
The chemical reactions and pathways involving epinephrine, a hormone produced by the medulla of the adrenal glands that increases heart activity, improves the power and prolongs the action of muscles, and increases the rate and depth of breathing. It is synthesized by the methylation of norepinephrine. (Gene Ontology, GO_0042414)
Genes: ATP7A, TH

## rostrocaudal neural tube patterning
The process in which the neural tube is divided into specific regions along the rostrocaudal axis. (Gene Ontology, GO_0021903)
Genes: ATP6AP2

## gamma-aminobutyric acid reuptake
Genes: SLC6A1, SLC6A11, SLC6A12, SLC6A13

## negative regulation of pro-B cell differentiation
Any process that stops, prevents or reduces the frequency, rate or extent of pro-B cell differentiation. (Gene Ontology, GO_2000974)
Genes: HES1, HES5, NOTCH1

## regulation of dermatome development
Any process that modulates the rate, frequency, or extent of the progression of the dermatome over time, from its initial formation to the mature structure. The dermatome is the portion of a somite that will form skin. (Gene Ontology, GO_0061183)
Genes: SFRP2, WNT1, WNT3A, WNT4

## positive regulation of granulocyte differentiation
Any process that activates or increases the frequency, rate or extent of granulocyte differentiation. (Gene Ontology, GO_0030854)
Genes: EVI2B, HAX1, HCLS1, LEF1, RUNX1, TESC

## mycotoxin metabolic process
The chemical reactions and pathways involving a mycotoxin, any poisonous substance produced by a fungus. (Gene Ontology, GO_0043385)
Genes: CYP1A2, CYP2A13, CYP2W1, CYP3A4, CYP3A5

## regulation of cardiac muscle adaptation
Any process that modulates the rate, extent or frequency of the process in which cardiac muscle adapts, with consequent modifications to structural and/or functional phenotypes, in response to a stimulus. Stimuli include contractile activity, loading conditions, substrate supply, and environmental factors. (Gene Ontology, GO_0010612)
Genes: BMP10

## mitotic sister chromatid separation
The process in which sister chromatids are physically detached from each other during mitosis. (Gene Ontology, GO_0051306)
Genes: DIS3L2, NCAPH2, TEX14

## determination of dorsal/ventral asymmetry
Genes: ANKS1B, CER1, GREM1, NBL1, WNT8B

## telencephalon regionalization
The regionalization process that creates areas within the forebrain that will direct the behavior of cell migration in differentiation as the telencephalon develops. (Gene Ontology, GO_0021978)
Genes: BMP2, SIX3

## regulation of removal of superoxide radicals
Any process that modulates the frequency, rate or extent of removal of superoxide radicals. (Gene Ontology, GO_2000121)
Genes: BMP7, DHFR, FBLN5, GCH1

## activation of phospholipase A2 activity
Any process that initiates the activity of the inactive enzyme phospholipase A2. (Gene Ontology, GO_0032431)
Genes: ANG, PLA2G1B

## glucosylceramide biosynthetic process
The chemical reactions and pathways resulting in the formation of glucosylceramides, any compound formed by the replacement of the glycosidic hydroxyl group of a cyclic form of glucose by a ceramide group. (Gene Ontology, GO_0006679)
Genes: FA2H, UGCG

## amino disaccharide metabolic process
Genes: DSE, DSEL

## alpha-tubulin acetylation
The addition of an acetyl group to the lysine 40 residue of alpha-tubulin. (Gene Ontology, GO_0071929)
Genes: ATAT1

## axon arborization
Genes: SSNA1

## centriole assembly
A cellular process that results in the assembly of one or more centrioles. (Gene Ontology, GO_0098534)
Genes: CCDC61, E2F4, MCIDAS, NUP62, RBM14

## negative regulation of spontaneous neurotransmitter secretion
Genes: PRKN

## galactolipid biosynthetic process
The chemical reactions and pathways resulting in the formation of galactolipids, any glycolipid containing one of more residues of galactose and/or N-acetylgalactosamine. (Gene Ontology, GO_0019375)
Genes: B3GALT1, B3GALT2, B4GALT3, FA2H, GAL3ST1, UGT8

## regulation of immunoglobulin mediated immune response
Any process that modulates the frequency, rate, or extent of an immunoglobulin mediated immune response. (Gene Ontology, GO_0002889)
Genes: CD226, IL10, IL4, NECTIN2, SUPT6H, TNFSF4

## mitotic spindle microtubule depolymerization
Genes: CCSAP

## regulation of cardiac muscle fiber development
Any process that modulates the frequency, rate or extent of cardiac muscle fiber development. (Gene Ontology, GO_0055018)
Genes: BMP4

## response to vasopressin
Genes: ADCY6, SCNN1A, SCNN1B, SCNN1D, SCNN1G

## tRNA 3'-terminal CCA addition
Post-transcriptional addition of the terminal 3' CCA sequence to a tRNA which does not encode this sequence within the primary transcript. CCA addition proceeds by the sequential addition of CTP, CTP, and then ATP to the 3' end of the tRNA, yielding a diphosphate with each nucleotide addition. (Gene Ontology, GO_0001680)
Genes: TRNT1

## regulation of T-helper 1 cell activation
Any process that modulates the frequency, rate or extent of T-helper 1 cell activation. (Gene Ontology, GO_2000517)
Genes: XCL1

## NAD catabolic process
The chemical reactions and pathways resulting in the breakdown of nicotinamide adenine dinucleotide, a coenzyme present in most living cells and derived from the B vitamin nicotinic acid; catabolism may be of either the oxidized form, NAD, or the reduced form, NADH. (Gene Ontology, GO_0019677)
Genes: NUDT12, NUDT17, SARM1

## morphogenesis of embryonic epithelium
The process in which the anatomical structures of embryonic epithelia are generated and organized. (Gene Ontology, GO_0016331)
Genes: FGFR2, KDF1, PAX2, TBX18

## regulation of antibody-dependent cellular cytotoxicity
Genes: FCGR2B, HLA-E

